PMC6472684 F2
Homo sapiens, Enrichr library PFOCR Pathways 2023

Study: PMC6472684
Set type: genes read from a pathway figure of a published paper
Resource: https://pfocr.wikipathways.org/

Genes (10):
- GRB2 (growth factor receptor bound protein 2)
- HIF1A (hypoxia inducible factor 1 subunit alpha)
- JAK1 (Janus kinase 1)
- JAK3 (Janus kinase 3)
- MYC (MYC proto-oncogene, bHLH transcription factor)
- SHC1 (SHC adaptor protein 1)
- STAT3 (signal transducer and activator of transcription 3)
- STAT5A (signal transducer and activator of transcription 5A)
- STAT5B (signal transducer and activator of transcription 5B)
- TYR (tyrosinase)
